Organism: Mus musculus
Source: MSigDB 2026.2.Mm, Mammalian Phenotype Ontology

Members (14):
- Alkal2 (ALK and LTK ligand 2)
- C1ql4 (complement component 1, q subcomponent-like 4)
- Camkk2 (calcium/calmodulin-dependent protein kinase kinase 2, beta)
- Ccdc198 (coiled-coil domain containing 198)
- Galp (galanin-like peptide)
- Gpr39 (G protein-coupled receptor 39)
- Magel2 (MAGE family member L2)
- Mc3r (melanocortin 3 receptor)
- Nmur2 (neuromedin U receptor 2)
- Npy1r (neuropeptide Y receptor Y1)
- Oxt (oxytocin)
- Rcan2 (regulator of calcineurin 2)
- Rxfp4 (relaxin family peptide receptor 4)
- Ubb (ubiquitin B)

Gene list: MP_DECREASED_COMPENSATORY_FEEDING_AMOUNT
decreased amount of food consumed after a period of fasting
Exact source: MP:0011957
